# cfa-miR-302c

Organism: Canis lupus familiaris
Source: miRDB v6.0
Method: targets predicted by MirTarget, scored from 50 to 100; a score above 80 is most likely real

Predicted targets, score 80 to 90 (141):
AGR2, ALG10, ANK2, AQP4, ARF6, ARFGEF1, ASPN, ASZ1, ATOH7, ATP11C, ATP6V0A2, BHMT2, BMAL2, CCDC28A, CDK8, CLIP4, CMTM6, COCH, COQ2, COX11, CUL2, CYFIP2, DAAM1, DARS1, DCAF10,
DDIT4L, DIPK2A, DNAI4, DNAJC27, EDIL3, EDN1, FBXO21, FMR1, FRK, GALNT15, GART, GAS7, GDA, GPHN, GPM6A, GRIK2, GRM7, HEBP2, HERC4, HIF1A, HNRNPDL, HNRNPR, HSPA4L, INTU, ITSN1,
KCNA3, KCNT2, KCTD8, KDELR2, KHDRBS2, KLHL28, LAMP3, LARP4, LOC100686265, LOC475708, LOC490151, LONRF2, LTBP1, LZTFL1, MACROH2A1, MAK, MAPK8, MEIOB, METTL21C, MGAT4A, MIER3, MON1B, MRPL3, MTMR6, MTX3,
NTN4, NUDCD1, OSBPL8, PAAF1, PBX3, PCNP, PDCD10, PDS5A, PGRMC1, PIGP, PIKFYVE, PKDCC, PLA2G12A, PPIL4, PPP1R12A, PPP2R2C, PSMA2, PTCH1, PTGS2, PTPRE, PWWP3A, QRICH1, RAD21L1, RELL1, RFX5,
RGS22, RRH, SCAF11, SEC62, SENP6, SETDB1, SETX, SH3BGRL, SH3D19, SKIC3, SLC2A12, SLC30A5, SLC7A14, SNCA, SP5, SPRED1, SRSF2, ST3GAL6, ST6GALNAC3, STK17B, STMN2, SUV39H2, SYNCRIP, TEAD1, TGFB2,
TMEM65, TMTC3, TPM1, TRDMT1, TSEN2, TTLL7, UBE2G2, VPS8, YME1L1, ZBTB24, ZC3H12C, ZCCHC14, ZFP36L2, ZIC3, ZMYM5, ZWINT

Predicted targets, score 90 to 100 (115):
NYAP2 AMMECR1 ATP8A2 TMEM17 RADX VSTM2A CHORDC1 SLC35G2 HYCC2 MCM8 MYNN AURKA LOC479185 DGKE TSPAN13 TMEM33 LAMC1 NRARP ARHGAP24 AMMECR1L FXR1 CBLL1 SLITRK4 NPY2R BDP1
SESN1 SFR1 CADM2 BUB1 IBTK CEP57 CHKA SAV1 PIBF1 HORMAD1 HNRNPH1 KLHL4 NBEAL1 AHCTF1 SNX18 SIPA1L2 ZFP36L1 RNF6 SBF2 OLFM3 SYT10 FBXO33 ITPR2 GK TSNAX
TMEM209 JMY DAZAP1 REST FBXL3 ZNF275 ADGRL3 LOC111097775 CNEP1R1 DDHD1 NUDT12 SREK1 PBX2 USP33 ATP6V1B2 LMO3 CHIC1 ADAM23 FOXO3 GTF3C3 CHN2 CGGBP1 SLC20A2 VKORC1L1 RHEB
EIF4A2 ARL1 RAB21 VDAC2 CHD6 KCNH7 BTBD3 LHX9 KHDRBS3 NDUFB5 PANK3 TAF4B C11H5orf15 FGF13 TM9SF3 RBMX WASHC3 PLSCR1 AKAP17B ZNF280D SRSF12 ZNF639 MBNL1 VSIG10L FOXN2
IMPACT ATP6V1A CREBBP CPEB2 PHACTR2 SLC2A2 FBXO45 PCID2 FAM117B DOCK4 SPATA18 ADD3 TMEM237 B3GNT5 SELENOF

Transcript models since retired from RefSeq, score 80 or more (416):
XM_014122761, XM_005625572, XM_005634583, XM_005634581, XM_005620672, XM_005626654, XM_003639101, XM_014115257, XM_014121096, XM_014114867, XM_005637954, XM_014119261, XM_014115972, XM_014118826, XM_005628815, XM_014108961, XM_005640472, XM_005630618, XM_014110766, XM_005634579, XM_005622228, XM_014110660, XM_014112120, XM_014109503, XM_005615393,
XM_005623479, XM_014108786, XM_014110768, XM_005628239, XM_014112604, XM_014112839, XM_535809, XM_014108486, XM_005627034, XM_005621998, XM_005633958, XM_005641228, XM_014115976, XM_014108489, XM_005629792, XM_014119073, XM_014118028, XM_005621887, XM_005641885, XM_846157, XM_544246, XM_014119647, XM_014108794, XM_014108983, XM_014119551,
XM_005627569, XM_014112733, XM_005630079, XM_014121432, XM_014108706, XM_014122603, XM_005630319, XM_014107070, XM_003431631, XM_005628235, XM_014120818, XM_003432014, XM_005620586, XM_014121521, XM_014118665, XM_005637134, XM_014119573, XM_005628653, XM_005640991, XM_844277, XM_005617113, XM_005628674, XM_005627035, XM_014118828, XM_005639913,
XM_005627912, XM_005630334, XM_003435468, XM_014118119, XM_014112606, XM_014107579, XM_014118825, XM_014119065, XM_005634584, XM_014112608, XM_005631964, XM_005617116, XM_014119502, XM_003435469, XM_014106739, XM_005621889, XM_848855, XM_005635756, XM_005630320, XM_546859, XM_005633137, XM_005627039, XM_005621886, XM_014119200, XM_014110482,
XM_844324, XM_014114909, XM_014111669, XM_014109502, XM_548883, XM_014122143, XM_014115978, XM_005618773, XM_014119688, XM_014114868, XM_005628831, XM_005619450, XM_005638880, XM_014119063, XM_014117782, XM_014112602, XM_014118510, XM_014117471, XM_014120439, XM_014121986, XM_014119429, XM_005634225, XM_005640594, XM_003640079, XM_005627037,
XM_014122424, XM_005623360, XM_005639759, XM_005628814, XM_005618211, XM_005637097, XM_014118020, XM_003435650, XM_005631991, XM_014119075, XM_005634585, XM_014107484, XM_005632972, XM_005627700, XM_014107016, XM_014111671, XM_014111670, XM_005623940, XM_014111635, XM_532426, XM_014115975, XM_014111041, XM_014114706, XM_014119576, XM_005633310,
XM_014113373, XM_014118142, XM_014108487, XM_005630617, XM_005621999, XM_005628587, XM_005639755, XM_005618044, XM_014118118, XM_003640255, XM_539483, XM_014111326, XM_005626558, XM_005623075, XM_005615988, XM_014106813, XM_014115260, XM_005634582, XM_547272, XM_005634334, XM_537811, XM_005631824, XM_851681, XM_005641708, XM_014120817,
XM_014117779, XM_014121987, XM_005618097, XM_014118123, XM_005625596, XM_014117332, XM_005641707, XM_014122763, XM_005616244, XM_844815, XM_014106913, XM_005621702, XM_861130, XM_005621729, XM_005641226, XM_014119546, XM_014119064, XM_014117001, XM_005627571, XM_014109504, XM_014109528, XM_005633287, XM_005633136, XM_014110769, XM_014113603,
XM_536048, XM_005635073, XM_014112716, XM_532048, XM_005639187, XM_548736, XM_014110093, XM_014109369, XM_014112744, XM_005618180, XM_005618017, XM_014118693, XM_534537, XM_014114988, XM_014118827, XM_014106814, XM_005633288, XM_534554, XM_014115974, XM_014122749, XM_014112207, XM_537472, XM_005619811, XM_014120438, XM_014110761,
XM_005628830, XM_005629372, XM_531667, XM_014111327, XM_014110770, XM_014115255, XM_014112605, XM_014110418, XM_014118694, XM_014112842, XM_014111672, XM_005618816, XM_014111039, XM_542667, XM_005621883, XM_014118895, XM_003639489, XM_014117226, XM_005639186, XM_861457, XM_005619809, XM_014106503, XM_014120231, XM_005638861, XM_014117783,
XM_014109909, XM_014120820, XM_005627570, XM_534828, XM_544702, XM_005625671, XM_014110767, XM_014121564, XM_003639809, XM_014112840, XM_005641892, XM_014118525, XM_542700, XM_005628813, XM_843331, XM_014115515, XM_005618875, XM_014111161, XM_014118822, XM_003639531, XM_014122762, XM_005621996, XM_014120819, XM_014115971, XM_005628654,
XM_014118172, XM_005639380, XM_014110858, XM_014106499, XM_014120795, XM_549199, XM_014117780, XM_014115256, XM_014109745, XM_005620052, XM_005640475, XM_856960, XM_005629173, XM_014109748, XM_005626651, XM_014110762, XM_014122768, XM_014122592, XM_014121681, XM_014108488, XM_005615394, XM_014112600, XM_014108951, XM_542901, XM_005629168,
XM_014106504, XM_005640384, XM_005630616, XM_014109719, XM_014119201, XM_003434948, XM_005627910, XM_005634332, XM_014114893, XM_005639270, XM_005630335, XM_005626557, XM_536008, XM_005626144, XM_014110282, XM_014109378, XM_005629338, XM_005641706, XM_005633682, XM_014118829, XM_014109901, XM_014119552, XM_014117784, XM_005627911, XM_005636951,
XM_014111668, XM_005621881, XM_005628742, XM_014107071, XM_845564, XM_014119430, XM_005633311, XM_005640473, XM_005639377, XM_005615987, XM_005634586, XM_014121584, XM_014111634, XM_014120689, XM_014109902, XM_005640474, XM_543810, XM_014118843, XM_014108899, XM_014112116, XM_014115231, XM_014121377, XM_005628817, XM_014115973, XM_014119572,
XM_014119229, XM_005641161, XM_005628738, XM_014112841, XM_014122601, XM_014106546, XM_005626399, XM_014118027, XM_014117781, XM_005634577, XM_014120715, XM_005633413, XM_014112319, XM_536288, XM_855849, XM_014114844, XM_005637103, XM_014108790, XM_535503, XM_014106914, XM_014118830, XM_005638474, XM_005622125, XM_014107179, XM_014121097,
XM_005622227, XM_014117213, XM_005634333, XM_537217, XM_005618042, XM_005618647, XM_014122296, XM_014109543, XM_014120001, XM_005638872, XM_014112318, XM_014109459, XM_003639620, XM_014120562, XM_014109904, XM_005630078, XM_535270, XM_005625036, XM_005628820, XM_014122604, XM_014121095, XM_539059, XM_014119141, XM_014112601, XM_005641568,
XM_005633962, XM_014119428, XM_014106807, XM_005619810, XM_005637955, XM_014118021, XM_014122602, XM_014118920, XM_005629169, XM_014112603, XM_014119431, XM_005617404, XM_014110764, XM_005640796, XM_863036, XM_005635070
